Organism: Gallus gallus
Source: Gene Ontology annotations
Aspect: cellular component
Evidence codes: IEA electronic annotation

Genes annotated directly (2):
- PIK3R5 (phosphoinositide-3-kinase regulatory subunit 5): part of, IEA
- PIK3R6 (phosphoinositide-3-kinase regulatory subunit 6): part of, IEA

GO term: phosphatidylinositol 3-kinase complex, class IB
A class I phosphatidylinositol 3-kinase complex that possesses 1-phosphatidylinositol-4-phosphate 3-kinase activity; comprises a catalytic class IB phosphoinositide 3-kinase (PI3K) subunit and an associated regulatory subunit that is larger than, and unrelated to, the p85 proteins present in class IA complexes. Class IB PI3Ks are stimulated by G-proteins and do not interact with the SH2-domain containing adaptors that bind to Class IA PI3Ks.
Identifier: GO:0005944
Synonyms: 1-phosphatidylinositol-4-phosphate 3-kinase, class IB complex; class IB PI3K complex; phosphoinositide 3-kinase complex, class IB
Parent terms: is a phosphatidylinositol 3-kinase complex, class I
